Disease: autosomal dominant distal hereditary motor neuronopathy 9
Species: Danio rerio
Database: Alliance of Genome Resources disease annotations
Description: An autosomal domiant distal hereditary motor neuronopathy that is characterized by juvenile onset of slowly progressive distal muscle weakness and atrophy affecting both the lower and upper limbs that has material basis in heterozygous mutation in the WARS gene on 14q32.2.
Identifier: DOID:0111212
Synonyms: DHMN9; distal hereditary motor neuronopathy type 9; distal hereditary motor neuronopathy type IX; distal hereditary motor neuropathy type IX; HMN9; HMND9
Parent terms: is a autosomal dominant distal hereditary motor neuronopathy
Evidence codes: IEA electronic annotation

Associated genes (1):
- wars1 (tryptophanyl-tRNA synthetase 1): implicated via orthology, IEA based on WARS1 (Hsa)
